Organism: Mus musculus (genes given as human orthologs)
Source: Harmonizome
observed phenotypes of transgenic mice collected from mouse phenotyping studies

CAV1, HSPA4, KLC1, PRKN, SORL1, STUB1 (tau protein deposits; formation of self-assembled tangles of paired helical filaments and straight filaments due to hyperphosphorylation of the tau protein; often seen in neuronal tissues of individuals with neurodegenerative disorders (Mammalian Phenotype Ontology, MP_0004250))
ADAMTS2, COL11A2 (triangular face; Facial contour, as viewed from the front, triangular in shape, with breadth at the temples and tapering to a narrow chin. (Human Phenotype Ontology, HP_0000325))
ASCL2, ESRRB, FOXD3, SOCS3 (absent spongiotrophoblast; absence of the middle layer of the placenta between the outermost giant cells and the innermost labyrinth layer; it has a structural role and also produces several layer-specific secreted factors (Mammalian Phenotype Ontology, MP_0012100))
SMARCA5 (trophectoderm cell degeneration; a retrogressive impairment of function or destruction of trophectoderm cells (Mammalian Phenotype Ontology, MP_0012120))
CACNA2D2, CGA, CSHL1, LHX3, POU1F1 (absent lactotrophs; absence of an acidophilic cell of the anterior pituitary that produces prolactin (Mammalian Phenotype Ontology, MP_0008333))
ETS2 (increased curvature of auchene hairs; greater bending arch of the auchene hairs (Mammalian Phenotype Ontology, MP_0000406))
CUX1 (absent awl hair; absence of truncal hairs that are straight, but are shorter than guard hairs, and contain two or more air cells in the medulla (Mammalian Phenotype Ontology, MP_0006364))
ACE, ADAMTS1, AQP2, BMP4, FGF10, SCARB2 (dilated kidney calyx; an expansion in the lumen volume or area of any of the branches of the renal pelvis that surround each renal papilla and collect urine (Mammalian Phenotype Ontology, MP_0011305))
BMP4, FOXE3 (absent trabecular meshwork; absence of the pore-like structure surrounding the entire circumference of the anterior chamber through which aqueous humor circulates (Mammalian Phenotype Ontology, MP_0004224))
CYP26B1 (absent keratohyalin granules; absence of the irregularly shaped basophilic granules in the cells of the stratum granulosum of the epidermis that may play a role in keratinization and barrier function (Mammalian Phenotype Ontology, MP_0009603))
CFH, CHRNB2, OTX2, PDE6B (abnormal visual acuity; any abnormality in the spatial resolution or resolving power of the visual processing system (Mammalian Phenotype Ontology, MP_0011832))
GRHL3, SGPP1 (thick epidermis stratum spinosum; increased thickness of the stratum spinosum; the polyhedral cell layer (Mammalian Phenotype Ontology, MP_0009474))
TP73, TPGS1, TRPC2 (submission towards male mice; no domineering, assault posture nor hostile physical action toward male mice (Mammalian Phenotype Ontology, MP_0001355))
ADAM17, TGFA, TGFB2 (absent descemet membrane; absence of the transparent homogeneous acellular layer found between the substantia propria and the endothelial layer of the cornea (Mammalian Phenotype Ontology, MP_0004285))
AGTR2, CFTR, IFT88, SIRT1, SLC39A5 (pancreas atrophy; acquired size diminution of any portion of the pancreas, associated with wasting as from death and reabsorbtion of cells, diminished cellular proliferation, decreased cellular volume, pressure, ischemia, malnutrition, reduced function or malfunction, or hormonal changes (Mammalian Phenotype Ontology, MP_0013295))
LHCGR, LHFPL2 (abnormal vagina development; abnormal morphogenesis of the female reproductive canal located between the uterus and the vulva (Mammalian Phenotype Ontology, MP_0003531))
ALDH1A2, HIF1A, MED12, PRDM1, RDH10, TBX1 (absent third pharyngeal arch; absence of the structure of the third are which contributes to the development of the hyoid bone, stylopharyngeus muscle, inferior parathyroid gland, and thymus (Mammalian Phenotype Ontology, MP_0010642))
APAF1, PDGFRA (impaired ossification of basisphenoid bone; anomaly in the formation of the bone at the base of the sphenoid bone; arises from an ossification center independent of the remainder of the sphenoid bone (Mammalian Phenotype Ontology, MP_0000105))
KL, LHCGR (external male genitalia atrophy; acquired diminution of the size of the external masculine genital organs, associated with wasting as from death and reabsorbtion of cells, diminished cellular proliferation, decreased cellular volume, pressure, ischemia, malnutrition, reduced function or malfunction, or hormonal changes (Mammalian Phenotype Ontology, MP_0009201))
EMX2, LHX1, LHX9, NR5A1, OSR1, WT1 (absent testes; absence of the male reproductive glands containing the germ cells (Mammalian Phenotype Ontology, MP_0006415))
CTNNB1 (increased striatum area; greater size of a large cluster of dopaminergic nerve cells, consisting of the caudate nucleus and the putamen, that controls movement, balance, and walking (Mammalian Phenotype Ontology, MP_0012467))
MIXL1, NR6A1 (absent hindgut; absence of the caudal portion of the primitive digestive tube of the embryo (Mammalian Phenotype Ontology, MP_0012086))
BDNF, KCNJ10, MYO6, POU4F3 (vestibular ganglion degeneration; loss of the group of bipolar sensory nerve cell bodies concerned with equilibration that form a swelling on the vestibular part of the eighth cranial nerve in the fundus of the internal acoustic meatus (Mammalian Phenotype Ontology, MP_0004298))
ACTN4 (increased cell chemotaxis; increase in the directed movement response of a motile cell guided by a specific chemical concentration gradient; movement may be towards a higher concentration (positive chemotaxis) or towards a lower concentration (negative chemotaxis) (Mammalian Phenotype Ontology, MP_0011824))
ALDH1A2, TBXT (absent forelimb buds; absence or loss of the limb bud that normally develops into a forelimb (usually the arm or front limb in mammalian species) (Mammalian Phenotype Ontology, MP_0013165))
KISS1, MMP14 (absent sexual maturation; failure to initiate pubertal changes that result in achievement of full sexual capacity (Mammalian Phenotype Ontology, MP_0003379))
CFTR, SLC12A2, SLC4A4 (coiled cecum; corkscrew or worm-like appearance of the large sac at the ileum and large intestine junction (Mammalian Phenotype Ontology, MP_0009478))
ZIC3 (ectopia cordis; Congenital malformation of the ventral wall with partial or total evisceration of the heart outside the thoracic cavity and through the defect in the ventral wall. (Human Phenotype Ontology, HP_0001683))
GFRA1, PHOX2A, RET (abnormal pterygopalatine ganglion morphology; any structural anomaly of the small parasympathetic ganglion that supplies nerve fibers to the lacrimal, nasal, palatine and pharyngeal glands (Mammalian Phenotype Ontology, MP_0008314))
B9D1, MKS1 (dilated nephron; stretched or widened aperture of the luminal space of the filtering unit of the kidney (Mammalian Phenotype Ontology, MP_0011293))

Collection: MPO Gene-Phenotype Associations
